# SMAD2 (SMAD family member 2) (part 2 of 7)

Organism: Homo sapiens
Source: GTRD 20.06
Method: at least one ChIP-seq meta-cluster of the factor in the promoter, -1000 to +100 bp from the transcription start site

Bound genes, continued:
C11orf52 C11orf58 C11orf65 C11orf68 C11orf71 C11orf91 C11orf96 C11orf98 C12orf42 C12orf43 C12orf56 C12orf57 C12orf60 C12orf75 C12orf76 C13orf46 C14orf119 C14orf132 C14orf39 C14orf93 C15orf40 C15orf61 C15orf62 C16orf46 C16orf78
C16orf86 C16orf89 C16orf95 C16orf95-DT C17orf100 C17orf113 C17orf114 C17orf58 C17orf67 C17orf75 C18orf32 C18orf54 C19orf12 C19orf25 C19orf33 C19orf38 C19orf44 C19orf47 C19orf48P C19orf53 C19orf67 C19orf73 C19orf81 C19orf85 C1D
C1GALT1 C1GALT1C1 C1GALT1C1L C1orf105 C1orf122 C1orf159 C1orf167 C1orf174 C1orf198 C1orf21 C1orf21-DT C1orf210 C1orf216 C1orf220 C1orf226 C1orf35 C1orf50 C1orf52 C1orf53 C1orf54 C1orf56 C1orf74 C1orf87 C1orf94 C1QBP
C1QL1 C1QL2 C1QL3 C1QL4 C1QTNF1 C1QTNF12 C1QTNF2 C1QTNF6 C1QTNF8 C1QTNF9B C1RL C1RL-AS1 C2 C20orf141 C20orf144 C20orf204 C20orf96 C21orf58 C21orf91 C22orf15 C22orf23 C22orf31 C22orf39 C22orf46P C2CD2
C2CD2L C2CD3 C2CD4A C2CD4B C2CD4C C2CD5 C2orf15 C2orf42 C2orf68 C2orf69 C2orf72 C2orf76 C2orf80 C2orf92 C3orf18 C3orf38 C3orf52 C3orf70 C3orf80 C4BPB C4orf33 C4orf36 C4orf46 C4orf51 C5AR2
C5orf15 C5orf22 C5orf24 C5orf34 C6orf120 C6orf132 C6orf136 C6orf141 C6orf47 C6orf52 C6orf58 C6orf62 C6orf89 C7orf25 C7orf33 C8G C8orf33 C8orf34 C8orf44 C8orf48 C8orf58 C8orf76 C8orf82 C8orf88 C9
C9orf152 C9orf163 C9orf40 C9orf43 C9orf47 C9orf72 C9orf78 C9orf85 CA10 CA11 CA12 CA13 CA14 CA2 CA5B CA5BP1 CA7 CA8 CA9 CAAP1 CAB39 CAB39L CABCOCO1 CABIN1 CABLES1
CABLES2 CABP1 CABP1-DT CABYR CACFD1 CACHD1 CACNA1A CACNA1D CACNA1E CACNA1G CACNA1G-AS1 CACNA1H CACNA2D1 CACNA2D2 CACNA2D3 CACNA2D4 CACNB2 CACNB3 CACNB4 CACNG2 CACNG4 CACNG6 CACNG8 CACTIN CACUL1
CACYBP CADM1 CADM2 CADM3 CADPS CADPS2 CAGE1 CALB1 CALCA CALCB CALCOCO1 CALCOCO2 CALCR CALD1 CALHM4 CALHM6 CALM1 CALM2 CALM3 CALN1 CALR CALR3 CALU CALY CAMK1
CAMK1D CAMK2D CAMK2G CAMK2N1 CAMK2N2 CAMK4 CAMKK1 CAMKK2 CAMKMT CAMKV CAMLG CAMSAP1 CAMSAP2 CAMSAP3 CAMTA1 CAMTA2 CAND1 CAND2 CANT1 CANX CAP1 CAP1P2 CAP2 CAPG CAPN1
CAPN1-AS1 CAPN10 CAPN10-DT CAPN12 CAPN13 CAPN14 CAPN15 CAPN2 CAPN5 CAPN7 CAPNS1 CAPRIN1 CAPRIN2 CAPS2 CAPSL CAPSL-DT CAPZA1 CAPZA2 CAPZB CARD10 CARD14 CARD19 CARD8 CARF CARHSP1
CARHSP1-DT CARM1 CARMIL1 CARMIL2 CARMIL3 CARNMT1 CARS1 CARS2 CARTPT CASC11 CASC2 CASC23 CASC3 CASC9 CASD1 CASK CASKIN2 CASP2 CASP3 CASP4 CASP6 CASP7 CASP8 CASP8AP2 CASP9
CAST CASTOR1 CASTOR3P CASZ1 CAT CATIP-AS1 CATSPER2P1 CATSPER4 CATSPERD CATSPERE CATSPERG CATSPERQ CAV1 CAV2 CAV2-DT CAVIN1 CAVIN3 CBFA2T2 CBFA2T3 CBFB CBL CBLB CBLC CBLL1 CBLL1-AS1
CBLN1 CBLN3 CBR1 CBR3 CBR3-AS1 CBR4 CBX1 CBX2 CBX3 CBX3P2 CBX4 CBX5 CBX6 CBX7 CBX8 CBY1 CC2D1A CC2D1B CC2D2B CCAR1 CCAR2 CCBE1 CCDC102A CCDC102B CCDC106
CCDC107 CCDC110 CCDC112 CCDC117 CCDC12 CCDC120 CCDC121 CCDC122 CCDC124 CCDC125 CCDC126 CCDC127 CCDC13 CCDC134 CCDC136 CCDC137 CCDC138 CCDC14 CCDC140 CCDC141 CCDC142 CCDC144CP CCDC146 CCDC148 CCDC149
CCDC15 CCDC150 CCDC154 CCDC157 CCDC159 CCDC160 CCDC163 CCDC167 CCDC169 CCDC169-SOHLH2 CCDC170 CCDC171 CCDC174 CCDC175 CCDC18 CCDC181 CCDC183 CCDC183-AS1 CCDC184 CCDC186 CCDC190 CCDC191 CCDC192 CCDC194 CCDC22
CCDC24 CCDC25 CCDC28A CCDC28A-AS1 CCDC28B CCDC3 CCDC30 CCDC32 CCDC33 CCDC34 CCDC38 CCDC39-AS1 CCDC40 CCDC43 CCDC47 CCDC50 CCDC51 CCDC57 CCDC59 CCDC6 CCDC61 CCDC62 CCDC63 CCDC66 CCDC68
CCDC69 CCDC7 CCDC71 CCDC71L CCDC74A CCDC74B CCDC77 CCDC78 CCDC8 CCDC80 CCDC82 CCDC83 CCDC85A CCDC85C CCDC86 CCDC87 CCDC88A CCDC88B CCDC88C CCDC88C-DT CCDC89 CCDC9 CCDC90B CCDC91 CCDC92
CCDC92B CCDC93 CCDC97 CCDC9B CCHCR1 CCK CCKBR CCL2 CCL27 CCL3-AS1 CCM2 CCM2L CCN1 CCN2 CCN5 CCNA1 CCNA2 CCNB1 CCNB1IP1 CCNB2 CCNB3 CCNC CCND1 CCND2 CCND3
CCNDBP1 CCNE1 CCNE2 CCNF CCNG1 CCNG2 CCNH CCNI CCNI2 CCNJ CCNJL CCNK CCNL1 CCNL2 CCNO CCNO-DT CCNQ CCNT1 CCNT2 CCNY CCNYL1 CCNYL2 CCP110 CCPG1 CCR10
CCR2 CCR3 CCR7 CCS CCSAP CCSER1 CCSER2 CCT2 CCT3 CCT4 CCT5 CCT6A CCT6B CCT6P1 CCT6P3 CCT7 CCT8 CCZ1 CCZ1B CCZ1P1 CD101-AS1 CD109 CD109-AS1 CD151 CD164
CD164L2 CD19 CD200 CD24 CD244 CD27-AS1 CD274 CD276 CD2AP CD2BP2 CD302 CD320 CD33 CD34 CD36 CD37 CD40 CD44 CD46 CD46P1 CD47 CD55 CD58 CD59 CD6
CD63 CD63-AS1 CD68 CD70 CD72 CD74 CD81 CD81-AS1 CD82 CD83 CD86 CD8A CD9 CD99 CD99L2 CD99P1 CDADC1 CDAN1 CDC123 CDC14A CDC14B CDC16 CDC20 CDC20-DT CDC20B
CDC23 CDC25A CDC25B CDC25C CDC26 CDC27 CDC34 CDC37 CDC37L1 CDC37L1-DT CDC40 CDC42 CDC42BPA CDC42BPB CDC42BPG CDC42EP1 CDC42EP2 CDC42EP3 CDC42EP4 CDC42SE1 CDC42SE2 CDC45 CDC50A CDC50B CDC5L
CDC6 CDC7 CDC73 CDCA2 CDCA3 CDCA4 CDCA5 CDCA7 CDCA7L CDCA8 CDCP1 CDH1 CDH10 CDH11 CDH12 CDH13 CDH13-AS2 CDH15 CDH18 CDH2 CDH20 CDH22 CDH23 CDH24 CDH26
CDH3 CDH4 CDH6 CDH7 CDH8 CDH8-AS1 CDH9 CDHR1 CDHR2 CDHR3 CDIN1 CDIP1 CDIPT CDIPTOSP CDK1 CDK10 CDK11A CDK11B CDK12 CDK13 CDK14 CDK16 CDK17 CDK18 CDK19
CDK2 CDK20 CDK2AP1 CDK2AP2 CDK3 CDK4 CDK5 CDK5R1 CDK5R2 CDK5RAP1 CDK5RAP2 CDK5RAP3 CDK6 CDK6-AS1 CDK7 CDK8 CDK9 CDKAL1 CDKL1 CDKL3 CDKL5 CDKN1A CDKN1B CDKN1C CDKN2A
CDKN2AIP CDKN2B CDKN2B-AS1 CDKN2C CDKN2D CDKN3 CDNF CDPF1 CDR2 CDR2-DT CDR2L CDRT15P3 CDRT4 CDS1 CDS2 CDV3 CDX1 CDX2 CDYL CDYL-AS1 CDYL2 CEACAM1 CEACAM16-AS1 CEACAM22P CEACAM7
CEBPA CEBPA-DT CEBPB-AS1 CEBPG CEBPZ CEBPZOS CECR2 CECR3 CELF1 CELF2 CELF3 CELF4 CELF5 CELF6 CELSR1 CELSR2 CELSR3 CEMIP CEMIP2 CEMP1 CENATAC CEND1 CENPA CENPB CENPBD1P
CENPC CENPE CENPF CENPH CENPI CENPK CENPL CENPM CENPN CENPO CENPP CENPQ CENPS CENPS-CORT CENPT CENPU CENPV CENPW CENPX CEP104 CEP112 CEP120 CEP126 CEP128 CEP131
CEP135 CEP15 CEP152 CEP162 CEP164 CEP170 CEP170B CEP19 CEP192 CEP20 CEP250 CEP290 CEP295 CEP350 CEP41 CEP43 CEP44 CEP55 CEP57 CEP57L1 CEP63 CEP68 CEP70 CEP72 CEP76
CEP78 CEP83 CEP83-DT CEP85 CEP85L CEP89 CEP95 CEP97 CEPT1 CER1 CERCAM CERK CERKL CEROX1 CERS1 CERS2 CERS4 CERS5 CERS6 CERT1 CES2 CES3 CETN2 CETN3 CETN3-AS1
CFAP100 CFAP100-DT CFAP119 CFAP126 CFAP157 CFAP161 CFAP184 CFAP20 CFAP206 CFAP20DC CFAP210 CFAP221 CFAP251 CFAP263 CFAP276 CFAP298 CFAP298-TCP10L CFAP299 CFAP300 CFAP36 CFAP410 CFAP418 CFAP43 CFAP45 CFAP46
CFAP47 CFAP52 CFAP53 CFAP54 CFAP57 CFAP58 CFAP58-DT CFAP61 CFAP65-AS1 CFAP68 CFAP69 CFAP70 CFAP73 CFAP74 CFAP90 CFAP91 CFAP92 CFAP96 CFAP97 CFAP99 CFB CFDP1 CFL1 CFL1P1 CFL2
CFLAR CFLAR-AS1 CFTR CGB7 CGGBP1 CGN CGNL1 CGREF1 CGRRF1 CH25H CHAC1 CHAC2 CHAF1A CHAF1B CHAMP1 CHCHD1 CHCHD10 CHCHD2 CHCHD2P1 CHCHD3 CHCHD4 CHCHD5 CHCHD6 CHCHD7 CHCT1
CHD1 CHD1L CHD2 CHD3 CHD4 CHD5 CHD6 CHD7 CHD8 CHD9 CHDH CHEK1 CHEK2 CHERP CHFR CHGA CHGB CHI3L1 CHIA CHIC1 CHIC2 CHID1 CHILL1 CHIT1 CHKA
CHKB CHKB-CPT1B CHKB-DT CHL1 CHLSN CHM CHML CHMP1A CHMP1B CHMP2A CHMP2B CHMP3 CHMP4A CHMP4B CHMP4C CHMP5 CHMP6 CHMP7 CHN1 CHN2 CHODL CHORDC1 CHP1 CHPF CHPF2
CHPT1 CHRAC1 CHRD CHRDL1 CHRM1-AS1 CHRM3 CHRM3-AS2 CHRNA1 CHRNA3 CHRNA4 CHRNA5 CHRNA7 CHRNA9 CHRNB1 CHRNB2 CHRNB4 CHROMR CHST10 CHST11 CHST12 CHST13 CHST14 CHST15 CHST2 CHST3
CHST4 CHST6 CHST7 CHST8 CHSY1 CHSY3 CHTF18 CHTF8 CHTOP CHUK CHURC1 CHURC1-FNTB CIAO1 CIAO2A CIAO2B CIAO3 CIAPIN1 CIART CIB1 CIB2 CIBAR1 CIBAR1-DT CIC CIDEB CIDEC
CIDECP1 CIITA CILK1 CILP CILP2 CIMAP1B CIMAP3 CIMIP6 CINP CIP2A CIPC CIRBP CIRBP-AS1 CIRSR CISD1 CISD2 CISD3 CISH CISTR CIT CITED1 CITED2 CITED4 CIZ1 CKAP2
CKAP2-DT CKAP2L CKAP4 CKAP5 CKB CKLF CKLF-CMTM1 CKM CKMT2 CKMT2-AS1 CKS1B CKS2 CLASP1 CLASP2 CLASRP CLBA1 CLCC1 CLCF1 CLCN2 CLCN3 CLCN4 CLCN5 CLCN6 CLCN7 CLDN1
CLDN11 CLDN12 CLDN14-AS1 CLDN16 CLDN18 CLDN2 CLDN23 CLDN3 CLDN6 CLDN7 CLDN8 CLDN9 CLDND1 CLDND2 CLEC12B CLEC16A CLEC4OP CLGN CLHC1 CLIC1 CLIC3 CLIC4 CLIC5 CLIC6 CLINT1
CLIP1 CLIP2 CLIP3 CLIP4 CLK1 CLK2 CLK3 CLK4 CLMAT3 CLMB CLMP CLN3 CLN5 CLN6 CLN8 CLN8-AS1 CLNK CLNS1A CLOCK CLP1 CLPB CLPP CLPSL2 CLPTM1 CLPTM1L
CLPX CLSPN CLSTN1 CLSTN2 CLSTN2-AS1 CLSTN3 CLTA CLTB CLTC CLTCL1 CLTRN CLU CLUH CLUHP3 CLUL1 CLVS2 CLYBL CLYBL-AS2 CMARR CMAS CMBL CMC1 CMC2 CMC4 CMKLR1
CMPK1 CMPK2 CMTM2 CMTM3 CMTM4 CMTM6 CMTM7 CMTM8 CMTR1 CMTR2 CMYA5 CNBD2 CNBP CNDP2 CNEP1R1 CNGA1 CNGA4 CNIH1 CNIH2 CNIH3 CNIH3-AS2 CNIH4 CNKSR1 CNKSR2 CNKSR3
CNMD CNN1 CNN2 CNN3 CNNM2 CNNM3 CNNM4 CNOT1 CNOT10 CNOT11 CNOT12 CNOT2 CNOT3 CNOT4 CNOT6 CNOT6L CNOT7 CNOT8 CNOT9 CNP CNPPD1 CNPY2 CNPY3 CNPY4 CNR1
CNRIP1 CNST CNTD1 CNTFR CNTLN CNTN1 CNTN4 CNTNAP1 CNTNAP2 CNTNAP5 CNTNAP5-DT CNTRL CNTROB COA1 COA3 COA4 COA5 COA6 COA6-AS1 COA7 COA8 COASY COBL COBLL1 COCH
COG1 COG2 COG3 COG4 COG5 COG6 COG7 COG8 COIL COL12A1 COL13A1 COL16A1 COL17A1 COL18A1 COL19A1 COL1A1 COL1A2 COL21A1 COL22A1 COL24A1 COL25A1 COL25A1-DT COL26A1 COL27A1 COL2A1
COL4A1 COL4A2 COL4A3 COL4A4 COL4A5 COL4A6 COL5A1 COL6A1 COL6A2 COL6A4P1 COL7A1 COL8A1 COL9A1 COL9A2 COL9A3 COLCA1 COLEC11 COLGALT1 COLGALT2 COMMD1 COMMD10 COMMD2 COMMD3 COMMD3-BMI1 COMMD4
COMMD5 COMMD6 COMMD7 COMMD8 COMMD9 COMT COMTD1 COP1 COPA COPB1 COPB2 COPB2-DT COPE COPG1 COPG2 COPRS COPS2 COPS3 COPS4 COPS5 COPS6 COPS7A COPS7B COPS8 COPS8-DT
COPS9 COPZ1 COPZ2 COQ10A COQ10B COQ2 COQ3 COQ4 COQ5 COQ6 COQ7 COQ7-DT COQ8A COQ8B COQ9 CORIN CORO1A CORO1B CORO1C CORO2A CORO2B CORO6 CORO7 CORO7-PAM16 COSMOC
COTL1 COX10 COX10-DT COX11 COX14 COX15 COX16 COX17 COX18 COX19 COX20 COX4I1 COX5A COX5B COX6A1 COX6B1 COX6B2 COX6C COX7A2 COX7A2L COX7B COX7C COX8A COX8CP1 COXFA4
COXFA4L2 COXFA4L3 COXFA4P4 CP CPA4 CPAMD8 CPAP CPB2-AS1 CPD CPE CPEB1 CPEB1-AS1 CPEB2 CPEB2-DT CPEB3 CPEB4 CPLANE1 CPLANE2 CPLX1 CPLX2 CPM CPNE1 CPNE2 CPNE3 CPNE4
CPNE5 CPNE6 CPNE7 CPNE8 CPNE9 CPOX CPPED1 CPQ CPS1 CPSF1 CPSF2 CPSF3 CPSF4 CPSF4L CPSF6 CPSF7 CPT1A CPT1B CPT1C CPT2 CPTP CPVL CPZ CR1 CR1L
CR2 CRABP2 CRACD CRACDL CRACR2A CRACR2B CRADD CRAMP1 CRAT CRB2 CRB3 CRBN CRCP CRCT1 CREB1 CREB3 CREB3L1 CREB3L2 CREB3L4 CREB5 CREBBP CREBL2 CREBRF CREBZF CREG1
CREG2 CRELD1 CRELD2 CREM CRHR1 CRHR2 CRIM1 CRIM1-DT CRIP1 CRIP2 CRIP3 CRIPT CRIPTO CRISP3 CRISPLD1 CRISPLD2 CRK CRKL CRLF1 CRLF3 CRLS1 CRMP1 CRNKL1 CROCC CROCCP2
CROCCP3 CROT CRPPA CRTAC1 CRTAP CRTC1 CRTC2 CRTC3 CRTC3-AS1 CRX CRY1 CRY2 CRYAB CRYBA2 CRYBB2P1 CRYBG1 CRYBG2 CRYBG3 CRYGN CRYGS CRYL1 CRYM CRYZ CRYZL1 CRYZL2P
CRYZL2P-SEC16B CS CSAD CSDE1 CSE1L CSE1L-DT CSF1 CSF2RA CSF3R CSGALNACT1 CSGALNACT2 CSGALNACT2-DT CSK CSKMT CSMD1 CSMD2 CSMD3 CSNK1A1 CSNK1D CSNK1E CSNK1G1 CSNK1G2 CSNK1G3 CSNK2A1 CSNK2A2
CSNK2B CSPG4 CSPG4BP CSPG5 CSPP1 CSRNP1 CSRNP2 CSRNP3 CSRP1 CSRP1-AS1 CSRP2 CST3 CST6 CSTB CSTF1 CSTF2 CSTF2T CSTF3 CSTF3-DT CSTPP1 CT62 CT66 CT70 CT75 CTAGE14P
CTAGE7P CTB-30L5.1 CTBP1 CTBP1-DT CTBP2 CTBS CTC1 CTCF CTDNEP1 CTDP1 CTDP1-DT CTDSP1 CTDSP2 CTDSPL CTDSPL2 CTF1 CTH CTHRC1 CTIF CTNNA1 CTNNA1-AS1 CTNNA2 CTNNAL1 CTNNB1 CTNNBIP1
CTNNBL1 CTNND1 CTNND2 CTNS CTPS1 CTPS2 CTR9 CTRC CTSA CTSB CTSC CTSD CTSF CTSH CTSK CTSL CTSO CTSV CTSW CTSZ CTTN CTTNBP2 CTTNBP2NL CTU1 CTU2
CTXN1 CTXN2 CUEDC1 CUEDC2 CUL1 CUL2 CUL3 CUL4A CUL4B CUL5 CUL7 CUL9 CUTA CUTALP CUTC CUX1 CUX2 CUZD1 CWC15 CWC22 CWC25 CWC27 CWF19L1 CWF19L2 CWH43
CXADR CXCL1 CXCL12 CXCL14 CXCL16 CXCL2 CXCL3 CXCL8 CXCR4 CXCR5 CXorf38 CXorf58 CXXC1 CXXC4 CXXC4-AS1 CXXC5 CXXC5-AS1 CYB561 CYB561A3 CYB561D1 CYB561D2 CYB5A CYB5B CYB5D1 CYB5D2
CYB5R1 CYB5R2 CYB5R3 CYB5R4 CYB5R5 CYBA CYBC1 CYBRD1 CYC1 CYCS CYFIP1 CYFIP2 CYGB CYLD CYLD-AS1 CYMP CYP11A1 CYP1A1 CYP1B1 CYP1B1-AS1 CYP20A1 CYP26A1 CYP26B1 CYP27B1 CYP27C1
CYP2C8 CYP2E1 CYP2J2 CYP2R1 CYP2S1 CYP2T1P CYP2U1 CYP39A1 CYP3A43 CYP46A1 CYP4B1 CYP4F22 CYP4V2 CYP51A1 CYP51A1-AS1 CYP7B1 CYREN CYRIB CYSRT1 CYSTM1 CYTH1 CYTH2 CYTH3 CYTL1 CYTOR
CYYR1 CYYR1-AS1 CZIB CZIB-DT D21S2088E D2HGDH DAAM1 DAAM2 DAB1 DAB2 DAB2IP DACH1 DACH2 DACT1 DACT2 DACT3 DACT3-AS1 DAD1 DAG1 DAGLA DAGLB DALRD3 DANCR DAND5 DANT2
DAO DAOA DAP DAP3 DAPK1 DAPK2 DAPK3 DAPL1 DARS1 DARS1-AS1 DARS2 DAXX DAZAP1 DAZAP2 DBF4 DBF4B DBH-AS1 DBI DBIL5P DBN1 DBNDD1 DBNDD2 DBNL DBP DBR1
DBT DBX2 DCAF1 DCAF10 DCAF11 DCAF12 DCAF12L1 DCAF12L2 DCAF13 DCAF15 DCAF16 DCAF17 DCAF4 DCAF4L2 DCAF5 DCAF6 DCAF7 DCAF8 DCAKD DCANP1 DCBLD1 DCBLD2 DCDC1 DCDC2 DCDC2B
DCDC2C DCK DCLK1 DCLK2 DCLK3 DCLRE1A DCLRE1B DCLRE1C DCP1A DCP1B DCP2 DCPH1 DCSTAMP DCTD DCTN1 DCTN2 DCTN3 DCTN4 DCTN5 DCTN6 DCTN6-DT DCTPP1 DCUN1D2 DCUN1D3 DCUN1D4
DCUN1D5 DCXR DCXR-DT DDA1 DDAH1 DDAH2 DDB1 DDB2 DDHD1 DDHD1-DT DDHD2 DDI2 DDIAS DDIT3 DDIT4 DDIT4-AS1 DDIT4L DDN DDOST DDR1 DDRGK1 DDX1 DDX10 DDX11 DDX11-AS1
DDX17 DDX18 DDX18P2 DDX19A DDX19A-DT DDX19B DDX21 DDX23 DDX24 DDX25 DDX27 DDX28 DDX31 DDX39A DDX39B DDX39B-AS1 DDX3X DDX41 DDX42 DDX46 DDX47 DDX49 DDX5 DDX50 DDX51
DDX52 DDX54 DDX55 DDX56 DDX59 DDX59-AS1 DDX6 DDX60L DEAF1 DECR1 DECR2 DEDD DEDD2 DEF6 DEF8 DEFB132 DEGS1 DEGS2 DEK DELE1 DELEC1 DEMA1 DENND10 DENND11 DENND1A
DENND1B DENND1C DENND2A DENND2B DENND2C DENND2D DENND3 DENND3-AS1 DENND4A DENND4B DENND4C DENND5A DENND5B DENND5B-AS1 DENND6A DENND6A-DT DENND6B DENR DEPDC1 DEPDC1-AS1 DEPDC1B DEPDC4 DEPDC5 DEPDC7 DEPP1
DERA DERL1 DERL2 DERL3 DESI1 DESI2 DET1 DEUP1 DEXI DFFA DFFB DGAT1 DGAT2 DGAT2-DT DGCR2 DGCR5-1 DGCR6L DGCR8 DGKA DGKB DGKD DGKE DGKG DGKH DGKI
DGKK DGKQ DGKZ DGLUCY DGUOK DGUOK-AS1 DHCR24 DHCR7 DHCR7-DT DHDDS DHDH DHFR DHFR2 DHH-AS1 DHODH DHPS DHRS1 DHRS11 DHRS12 DHRS13 DHRS3 DHRS4 DHRS4-AS1 DHRS4L1 DHRS4L2
DHRS7 DHRS7B DHTKD1 DHX15 DHX16 DHX29 DHX30 DHX32 DHX33 DHX34 DHX35 DHX36 DHX37 DHX38 DHX40 DHX57 DHX58 DHX8 DHX9 DIABLO DIAPH1 DIAPH2 DIAPH3 DICER1 DICER1-AS1
DIDO1 DIMT1 DIO1 DIO3 DIO3OS DIP2A DIP2B DIP2C DIPK1A DIPK1B DIPK2A DIRAS2 DIRC3 DIS3 DIS3L DIS3L-AS1 DIS3L2 DISC1 DISP1 DISP2 DISP3 DIXDC1 DKC1 DKFZP434A062 DKK1
DKK4 DKKL1 DLAT DLC1 DLD DLEC1 DLEU2 DLG1 DLG1-AS1 DLG2 DLG3 DLG3-AS1 DLG4 DLG5 DLGAP1 DLGAP1-AS6 DLGAP3 DLGAP4 DLGAP4-AS1 DLGAP5 DLK1 DLK2 DLL1 DLL3 DLL4
DLST DLX1 DLX2 DLX2-DT DLX3 DLX4 DLX5 DLX6 DMAC2 DMAC2L DMAP1 DMC1 DMD DMGDH DMKN DMP1-AS1 DMPK DMRT1 DMRT2 DMRT3 DMRTA1 DMRTC2 DMTF1 DMTF1-AS1 DMTN
DMWD DMXL1 DMXL2 DNA2 DNAAF1 DNAAF10 DNAAF11 DNAAF19 DNAAF2 DNAAF3 DNAAF4 DNAAF4-CCPG1 DNAAF5 DNAAF6 DNAAF8 DNAAF9 DNAH1 DNAH11 DNAH12 DNAH14 DNAH2 DNAH3 DNAH5 DNAH6 DNAH7
DNAH8 DNAH9 DNAI1 DNAI3 DNAI4 DNAI7 DNAJA1 DNAJA2 DNAJA2-DT DNAJA3 DNAJA4 DNAJA4-DT DNAJB1 DNAJB11 DNAJB12 DNAJB14 DNAJB2 DNAJB4 DNAJB5 DNAJB5-DT DNAJB6 DNAJB9 DNAJC1 DNAJC10 DNAJC11
DNAJC12 DNAJC13 DNAJC14 DNAJC16 DNAJC17 DNAJC18 DNAJC19 DNAJC2 DNAJC21 DNAJC22 DNAJC24 DNAJC25 DNAJC25-GNG10 DNAJC27 DNAJC27-AS1 DNAJC28 DNAJC3 DNAJC3-DT DNAJC30 DNAJC4 DNAJC5 DNAJC6 DNAJC7 DNAJC8 DNAJC9
DNAJC9-AS1 DNAL1 DNAL4 DNALI1 DNASE1 DNASE1L1 DNASE2 DNER DNLZ DNM1 DNM1L DNM2 DNM3 DNMBP DNMT1 DNMT3A DNMT3B DNPEP DNPEP-AS1 DNPH1 DNTTIP1 DNTTIP2 DOC2A DOCK1 DOCK10
DOCK11 DOCK2 DOCK3 DOCK4 DOCK5 DOCK6 DOCK7 DOCK7-DT DOCK8 DOCK9 DOHH DOK1 DOK4 DOK5 DOK6 DOK7 DOLK DOLPP1 DONSON DOP1A DOP1B DORIP1 DOT1L DPAGT1 DPCD
DPEP1 DPEP3 DPF1 DPF2 DPH1 DPH2 DPH3 DPH5 DPH5-DT DPH6 DPH6-DT DPH7 DPM1 DPM2 DPM3 DPP10 DPP10-AS1 DPP3 DPP4 DPP6 DPP7 DPP8 DPP9 DPPA2 DPPA4
DPY19L1 DPY19L2 DPY19L2P2 DPY19L2P3 DPY19L3 DPY19L3-DT DPY19L4 DPY30 DPYD DPYSL2 DPYSL3 DPYSL4 DPYSL5 DQX1 DR1 DRAM1 DRAM2 DRAP1 DRAXIN DRC10 DRC12 DRC2 DRC3 DRC4 DRC5
DRC7 DRC8 DRC9 DRD1 DRG1 DRG1P2 DRG2 DRGX DROSHA DSC2 DSCAM DSCAM-AS1 DSCAML1 DSCC1 DSE DSEL-AS1 DSG2 DSN1 DSP DSP-AS1 DST DSTN DSTYK DTD1 DTD2
DTL DTNA DTNB DTNBP1 DTWD1 DTWD2 DTX1 DTX3L DTX4 DTYMK DUBR DUOX1 DUOX2 DUOXA1 DUOXA2 DUS1L DUS2 DUS3L DUS4L DUSP1 DUSP10 DUSP11 DUSP12 DUSP14 DUSP15
DUSP16 DUSP18 DUSP19 DUSP2 DUSP22 DUSP23 DUSP26 DUSP28 DUSP29 DUSP3 DUSP4 DUSP5 DUSP6 DUSP7 DUSP9 DUT DUT-AS1 DUTP3 DVL1 DVL2 DVL3 DXO DYDC2 DYM DYNC1H1
DYNC1I1 DYNC1I2 DYNC1LI1 DYNC1LI2 DYNC1LI2-DT DYNC2H1 DYNC2I1 DYNC2I2 DYNC2LI1 DYNLL1 DYNLL2 DYNLL2-DT DYNLRB1 DYNLRB2 DYNLT1 DYNLT2 DYNLT2B DYNLT3 DYNLT4 DYNLT5 DYRK1A DYRK1B DYRK2 DYRK3 DYRK3-AS1
DYRK4 DYSF DZANK1 DZIP1 DZIP1L DZIP3 E2F1 E2F2 E2F3 E2F4 E2F5 E2F6 E2F7 E2F8 E4F1 EAF1 EAF2 EAPP EARS2 EBAG9 EBF1 EBF2 EBF3 EBF4 EBLN3P
EBNA1BP2 EBP EBPL ECD ECE1 ECE2 ECEL1P2 ECH1 ECHDC1 ECHDC2 ECHDC3 ECHS1 ECI1 ECI2 ECI2-DT ECPAS ECSIT ECT2 EDARADD EDC3 EDC4 EDEM1 EDEM2 EDEM3 EDF1
EDIL3 EDIL3-DT EDN1 EDN2 EDN3 EDNRA EDNRB EDRF1 EDRF1-DT EEA1 EED EEF1A1 EEF1A1P23 EEF1A1P25 EEF1A2 EEF1AKMT1 EEF1AKMT2 EEF1AKMT3 EEF1B2 EEF1D EEF1DP5 EEF1E1 EEF1G EEF2 EEF2K
EEF2KMT EEFSEC EEIG1 EEIG2 EEPD1 EFCAB10 EFCAB11 EFCAB13 EFCAB14 EFCAB5 EFCAB6 EFCAB6-DT EFCAB7 EFCAB8 EFCC1 EFEMP1 EFEMP2 EFHB EFHC1 EFHD1 EFHD2 EFL1 EFNA1 EFNA3 EFNA4
EFNA4-EFNA3 EFNA5 EFNB1 EFNB2 EFNB3 EFR3A EFR3B EFS EFTUD2 EGF EGFLAM EGFR EGILA EGLN2 EGLN3 EGOT EGR1 EGR2 EGR3 EGR4 EHBP1 EHBP1-AS1 EHBP1L1 EHD1 EHD2
EHD3 EHD4 EHF EHHADH EHMT1 EHMT2 EI24 EID1 EID2B EIF1 EIF1AD EIF1AX EIF1B EIF2A EIF2AK1 EIF2AK2 EIF2AK3 EIF2AK3-DT EIF2AK4 EIF2B1 EIF2B2 EIF2B3 EIF2B4 EIF2B5 EIF2D
EIF2S1 EIF2S2 EIF2S3 EIF3A EIF3B EIF3D EIF3E EIF3F EIF3G EIF3H EIF3I EIF3J EIF3J-DT EIF3K EIF3L EIF3M EIF4A1 EIF4A2 EIF4A3 EIF4B EIF4E EIF4E1B EIF4E2 EIF4E3 EIF4EBP1
EIF4EBP2 EIF4EBP3 EIF4ENIF1 EIF4G1 EIF4G2 EIF4G3 EIF4H EIF5 EIF5A EIF5A2 EIF5B EIF6 EIPR1 ELAC1 ELAC2 ELAPOR1 ELAPOR2 ELAVL1 ELAVL2 ELAVL3 ELAVL4 ELAVL4-AS1 ELF1 ELF2 ELF3
ELF4 ELF5 ELFN1-AS1 ELFN2 ELK1 ELK3 ELK4 ELL ELL2 ELL3 ELMO1 ELMO2 ELMO2P1 ELMO3 ELMOD1 ELMOD2 ELMOD3 ELN ELOA ELOA-AS1 ELOB ELOC ELOF1 ELOVL1 ELOVL2
ELOVL2-AS1 ELOVL3 ELOVL4 ELOVL5 ELOVL6 ELOVL7 ELP1 ELP2 ELP3 ELP4 ELP5 ELP6 EMB EMBP1 EMC1 EMC1-AS1 EMC10 EMC2 EMC3 EMC4 EMC6 EMC7 EMC8 EMC9 EMD
EME1 EME2 EMG1 EMG1-1 EMILIN1 EMILIN2 EMILIN3 EML1 EML2 EML2-AS1 EML3 EML4 EML5 EML6 EMP1 EMP2 EMP3 EMSY EMSY-DT EMX1 EMX2 EMX2OS EN1 EN2 EN2-DT
ENAH ENC1 ENDOD1 ENDOG ENDOV ENG ENGASE ENHO ENKD1 ENKUR ENO1 ENO1-AS1 ENO2 ENO3 ENO4 ENOPH1 ENOSF1 ENOX1 ENOX2 ENPP1 ENPP2 ENPP3 ENPP4 ENPP5 ENPP7P8
ENSA ENSG00000004866 ENSG00000064489 ENSG00000069712 ENSG00000100101 ENSG00000105793 ENSG00000105889 ENSG00000106540 ENSG00000108516 ENSG00000111671 ENSG00000111780 ENSG00000111850 ENSG00000112541 ENSG00000115239 ENSG00000116957 ENSG00000119812 ENSG00000120341 ENSG00000120709 ENSG00000124224 ENSG00000124593 ENSG00000125695 ENSG00000130703 ENSG00000132204 ENSG00000132832 ENSG00000133961
ENSG00000137843 ENSG00000139323 ENSG00000140650 ENSG00000141858 ENSG00000141979 ENSG00000142539 ENSG00000144455 ENSG00000144785 ENSG00000145075 ENSG00000145391 ENSG00000145979 ENSG00000146521 ENSG00000148362 ENSG00000149557 ENSG00000151067 ENSG00000151327 ENSG00000152926 ENSG00000154874 ENSG00000156273 ENSG00000158169 ENSG00000158747 ENSG00000159216 ENSG00000159239 ENSG00000159247 ENSG00000159712
ENSG00000163156 ENSG00000163602 ENSG00000164053 ENSG00000164393 ENSG00000164616 ENSG00000165121 ENSG00000166272 ENSG00000166848 ENSG00000167774 ENSG00000167807 ENSG00000168852 ENSG00000169075 ENSG00000169084 ENSG00000169093 ENSG00000170089 ENSG00000170919 ENSG00000171570 ENSG00000171714 ENSG00000172014 ENSG00000174840 ENSG00000175170 ENSG00000176124 ENSG00000176222 ENSG00000176654 ENSG00000176700
ENSG00000176912 ENSG00000176933 ENSG00000177337 ENSG00000177738 ENSG00000177822 ENSG00000178081 ENSG00000178636 ENSG00000178882 ENSG00000179082 ENSG00000179277 ENSG00000179362 ENSG00000179420 ENSG00000180071 ENSG00000180385 ENSG00000181135 ENSG00000181222 ENSG00000182057 ENSG00000182109 ENSG00000182257 ENSG00000182621 ENSG00000182921 ENSG00000184012 ENSG00000184220 ENSG00000185168 ENSG00000185319
ENSG00000185960 ENSG00000186047 ENSG00000186184 ENSG00000186301 ENSG00000186369 ENSG00000186448 ENSG00000186493 ENSG00000186854 ENSG00000187534 ENSG00000188002 ENSG00000188086 ENSG00000188185 ENSG00000188223 ENSG00000188365 ENSG00000188459 ENSG00000188707 ENSG00000188850 ENSG00000188985 ENSG00000196096 ENSG00000196295 ENSG00000196433 ENSG00000196605 ENSG00000196741 ENSG00000196826 ENSG00000196951
ENSG00000197099 ENSG00000197182 ENSG00000197536 ENSG00000197582 ENSG00000197912 ENSG00000197943 ENSG00000198106 ENSG00000198211 ENSG00000198948 ENSG00000200084 ENSG00000200570 ENSG00000201533 ENSG00000202360 ENSG00000203321 ENSG00000203441 ENSG00000203497 ENSG00000203546 ENSG00000203706 ENSG00000203709 ENSG00000203761 ENSG00000203804 ENSG00000204055 ENSG00000204352 ENSG00000204422 ENSG00000204529
ENSG00000204685 ENSG00000204709 ENSG00000204860 ENSG00000205105 ENSG00000205360 ENSG00000205361 ENSG00000205464 ENSG00000205534 ENSG00000205622 ENSG00000205794 ENSG00000206120 ENSG00000206145 ENSG00000206417 ENSG00000206549 ENSG00000206828 ENSG00000211683 ENSG00000212127 ENSG00000212978 ENSG00000213025 ENSG00000213036 ENSG00000213160 ENSG00000213204 ENSG00000213297 ENSG00000213409 ENSG00000213461
ENSG00000213536 ENSG00000213549 ENSG00000213574 ENSG00000213594 ENSG00000213601 ENSG00000213650 ENSG00000213857 ENSG00000213866 ENSG00000213888 ENSG00000213904 ENSG00000213981 ENSG00000213999 ENSG00000214077 ENSG00000214145 ENSG00000214189 ENSG00000214265 ENSG00000214298 ENSG00000214347 ENSG00000214369 ENSG00000214439 ENSG00000214559 ENSG00000214646 ENSG00000214796 ENSG00000214807 ENSG00000214900
ENSG00000214999 ENSG00000215067 ENSG00000215110 ENSG00000215146 ENSG00000215154 ENSG00000215158 ENSG00000215237 ENSG00000215399 ENSG00000215440 ENSG00000215447 ENSG00000215464 ENSG00000215477 ENSG00000215483 ENSG00000215790 ENSG00000215838 ENSG00000215878 ENSG00000216676 ENSG00000216775 ENSG00000216906 ENSG00000217041 ENSG00000217801 ENSG00000218048 ENSG00000218586 ENSG00000218617 ENSG00000218757
ENSG00000218803 ENSG00000219375 ENSG00000219681 ENSG00000219928 ENSG00000219993 ENSG00000220804 ENSG00000221990 ENSG00000223398 ENSG00000223458 ENSG00000223473 ENSG00000223475 ENSG00000223478 ENSG00000223508 ENSG00000223509 ENSG00000223519 ENSG00000223546 ENSG00000223559 ENSG00000223575 ENSG00000223586 ENSG00000223617 ENSG00000223635 ENSG00000223653 ENSG00000223725 ENSG00000223734 ENSG00000223745
ENSG00000223768 ENSG00000223791 ENSG00000223799 ENSG00000223813 ENSG00000223935 ENSG00000224032 ENSG00000224043 ENSG00000224078 ENSG00000224079 ENSG00000224086 ENSG00000224093 ENSG00000224100 ENSG00000224128 ENSG00000224157 ENSG00000224167 ENSG00000224277 ENSG00000224311 ENSG00000224318 ENSG00000224322 ENSG00000224334 ENSG00000224358 ENSG00000224407 ENSG00000224418 ENSG00000224441 ENSG00000224467
ENSG00000224505 ENSG00000224535 ENSG00000224547 ENSG00000224579 ENSG00000224594 ENSG00000224616 ENSG00000224637 ENSG00000224647 ENSG00000224666 ENSG00000224671 ENSG00000224685 ENSG00000224758 ENSG00000224786 ENSG00000224795 ENSG00000224806 ENSG00000224815 ENSG00000224897 ENSG00000224988 ENSG00000225039 ENSG00000225046 ENSG00000225138 ENSG00000225173 ENSG00000225205 ENSG00000225216 ENSG00000225264
ENSG00000225302 ENSG00000225329 ENSG00000225334 ENSG00000225385 ENSG00000225386 ENSG00000225398 ENSG00000225407 ENSG00000225415 ENSG00000225422 ENSG00000225442 ENSG00000225446 ENSG00000225506 ENSG00000225507 ENSG00000225510 ENSG00000225511 ENSG00000225513 ENSG00000225521 ENSG00000225632 ENSG00000225639 ENSG00000225675 ENSG00000225701 ENSG00000225712 ENSG00000225727 ENSG00000225745 ENSG00000225760
ENSG00000225774 ENSG00000225806 ENSG00000225808 ENSG00000225813 ENSG00000225850 ENSG00000225864 ENSG00000225880 ENSG00000225914 ENSG00000225938 ENSG00000225969 ENSG00000225975 ENSG00000225978 ENSG00000225979 ENSG00000225981 ENSG00000226007 ENSG00000226054 ENSG00000226074 ENSG00000226133 ENSG00000226200 ENSG00000226211 ENSG00000226239 ENSG00000226314 ENSG00000226330 ENSG00000226386 ENSG00000226419
ENSG00000226435 ENSG00000226445 ENSG00000226465 ENSG00000226523 ENSG00000226580 ENSG00000226608 ENSG00000226644 ENSG00000226659 ENSG00000226747 ENSG00000226756 ENSG00000226767 ENSG00000226803 ENSG00000226819 ENSG00000226853 ENSG00000226856 ENSG00000226859 ENSG00000226864 ENSG00000226886 ENSG00000226900 ENSG00000226912 ENSG00000226944 ENSG00000226954 ENSG00000226964 ENSG00000226965 ENSG00000227014
ENSG00000227028 ENSG00000227036 ENSG00000227038 ENSG00000227110 ENSG00000227141 ENSG00000227175 ENSG00000227177 ENSG00000227195 ENSG00000227257 ENSG00000227262 ENSG00000227295 ENSG00000227313 ENSG00000227398 ENSG00000227438 ENSG00000227487 ENSG00000227492 ENSG00000227540 ENSG00000227543 ENSG00000227589 ENSG00000227590 ENSG00000227615 ENSG00000227671 ENSG00000227702 ENSG00000227755 ENSG00000227775
ENSG00000227799 ENSG00000227803 ENSG00000227817 ENSG00000227854 ENSG00000227910 ENSG00000227946 ENSG00000227953 ENSG00000227959 ENSG00000228015 ENSG00000228043 ENSG00000228056 ENSG00000228065 ENSG00000228144 ENSG00000228175 ENSG00000228201 ENSG00000228242 ENSG00000228262 ENSG00000228265 ENSG00000228274 ENSG00000228288 ENSG00000228293 ENSG00000228322 ENSG00000228323 ENSG00000228327 ENSG00000228340
